maintenance of protease location in mast cell secretory granule
Gallus gallus, Gene Ontology annotations

A process in which a protease is maintained in a secretory granule in a mast cell and prevented from moving elsewhere.

Identifier: GO:0033373
Synonyms: mast cell protease retention
Parent terms: is a maintenance of protein location in mast cell secretory granule; part of protease localization to mast cell secretory granule
Aspect: biological process
Evidence codes: IEA electronic annotation

Genes annotated directly (1):
- A0A8V0ZRY6: involved in, IEA
